regulation of DNA replication
Bos taurus, Gene Ontology annotations

Any process that modulates the frequency, rate or extent of DNA replication.

Identifier: GO:0006275
Parent terms: is a regulation of DNA metabolic process
Regulates: regulates DNA replication
Child terms with annotated genes: negative regulation of DNA replication (12); positive regulation of DNA replication (20); regulation of DNA-templated DNA replication (19)
Aspect: biological process
Evidence codes: IBA biological aspect of ancestor; IEA electronic annotation; ISS sequence or structural similarity

Genes annotated directly (6):
- CCNA2 (cyclin A2): involved in, IEA; ISS
- ORC3 (origin recognition complex subunit 3): involved in, IEA; ISS
- SMC3 (structural maintenance of chromosomes 3): involved in, ISS
- A0A3Q1M257: involved in, IEA; IBA
- INO80E (INO80 complex subunit E): involved in, IEA; IBA
- USP37 (ubiquitin specific peptidase 37): involved in, ISS; IEA

Genes annotated directly: involved in, IEA (24):
- GMNN (geminin DNA replication inhibitor)
- ACTL6A (actin like 6A)
- PCNA (proliferating cell nuclear antigen)
- ESCO1 (establishment of sister chromatid cohesion N-acetyltransferase 1)
- INO80B (INO80 complex subunit B)
- JADE1 (jade family PHD finger 1)
- ORC5 (origin recognition complex subunit 5)
- SMARCA5 (SWI/SNF related, matrix associated, actin dependent regulator of chromatin, subfamily a, member 5)
- RBBP6 (RB binding protein 6, ubiquitin ligase)
- OBI1 (ORC ubiquitin ligase 1)
- YY1 (YY1 transcription factor)
- UCHL5 (ubiquitin C-terminal hydrolase L5)
- RUVBL1 (RuvB like AAA ATPase 1)
- DSCC1 (DNA replication and sister chromatid cohesion 1)
- TFPT (TCF3 fusion partner)
- ZBTB38 (zinc finger and BTB domain containing 38)
- INO80C (INO80 complex subunit C)
- ANKRD17 (ankyrin repeat domain 17)
- MCIDAS (multiciliate differentiation and DNA synthesis associated cell cycle protein)
- MCRS1 (microspherule protein 1)
- ACTR5 (actin related protein 5)
- FBXO5 (F-box protein 5)
- POLE3 (DNA polymerase epsilon 3, accessory subunit)
- RUVBL2 (RuvB like AAA ATPase 2)

Further genes annotated to more specific terms (32):
AGER, ATAD5, ATR, ATRX, BAZ1A, BRPF3, CDT1, CTC1, DACH1, DBF4, DBF4B, DHX9, DNA2, DYNLL1, E2F7, E2F8, EGFR, ENDOG, ENPP7, EREG, FAF1, GMNC, GTPBP4, LIG3, NUGGC,
RAD17, SSBP1, TICRR, TIMELESS, TIPIN, TSPYL2, WAPL
